# Somatic stem cell, Endometrium

Organism: Homo sapiens
Source: CellMarker 2.0
Tissue: Endometrium
Condition: normal

Marker genes (1):
- LGR5 (leucine rich repeat containing G protein-coupled receptor 5): experiment (PMID 23475985)

Cell Ontology: CL:0000723
Papers: Leucine-rich repeat-containing G-protein-coupled receptor 5 (Lgr5) as a putative human endometrial stem cell marker. Molecular human reproduction 2013 (PMID 23475985)
